germ plasm (GO:0060293)
Drosophila melanogaster, FlyEnrichr library GO Cellular Component 2018

Set type: genes annotated to a Gene Ontology cellular component

Genes (40):
- spn-E (spindle E)
- Mov10 (Mov10 RISC complex RNA helicase)
- qin (qin)
- papi (papi)
- eIF4A (eukaryotic translation initiation factor 4A)
- pgc (polar granule component)
- Yp3 (Yolk protein 3)
- tapas (tapas)
- shu (shutdown)
- vret (vreteno)
- CG6701 (uncharacterized protein)
- bru1 (bruno 1)
- Hrb27C (Heterogeneous nuclear ribonucleoprotein at 27C)
- tud (tudor)
- Fs(2)Ket (Female sterile (2) Ketel)
- mael (maelstrom)
- vas (vasa)
- Fmr1 (Fragile X messenger ribonucleoprotein 1)
- RapGAP1 (Rap GTPase activating protein 1)
- CG11263 (uncharacterized protein)
- krimp (krimper)
- armi (armitage)
- TER94 (Transitional endoplasmic reticulum 94)
- DCP1 (Decapping protein 1)
- stau (staufen)
- Tm1 (Tropomyosin 1)
- squ (squash)
- poe (purity of essence)
- me31B (maternal expression at 31B)
- aub (aubergine)
- osk (oskar)
- zuc (zucchini)
- PyK (Pyruvate kinase)
- AGO3 (Argonaute 3)
- vls (valois)
- SNRPG (Small nuclear ribonucleoprotein G)
- tej (tejas)
- bel (belle)
- tral (trailer hitch)
- Helz (Helicase with zinc finger)
